GO term: manganese ion transmembrane transporter activity
Species: Schizosaccharomyces pombe
Database: Gene Ontology annotations
Description: Enables the transfer of manganese (Mn) ions from one side of a membrane to the other.
Identifier: GO:0005384
Parent terms: is a transition metal ion transmembrane transporter activity
Child terms with annotated genes: manganese:proton antiporter activity (1); ABC-type manganese transporter activity (1)
Aspect: molecular function
Evidence codes: IBA biological aspect of ancestor; IEA electronic annotation

Genes annotated directly (5):
- gdt1 (GDT1-like protein): enables, IBA
- pdt1 (Nramp family Mn(2+) transporter): enables, IBA
- gdt2 (GDT1-like protein): enables, IBA
- pmr1 (P-type calcium transport ATPase Pmr1): enables, IEA
- pcl1 (Fe(2+) transporter Pcl1): enables, IEA
